Organism: Homo sapiens
Source: Harmonizome dataset Pathway Commons Protein-Protein Interactions
Set type: interacting protein
Association: protein-protein associations from low-throughput or high-throughput protein-protein interaction data
Measurement: association by data aggregation

Genes (101):
P4HA1 LAMC1 CLU FKBP10 TFRC ADNP P4HTM NUP210 PLOD2 TMX3 HEXA MAN2B1 NCSTN LNPEP M6PR NCEH1 STT3B ERO1A PIGR SUMF1 ITGA3 BTN2A1 PLOD3 CD36 CTSD
BTD NPC1 SGSH ITGA5 SUN2 TPP1 GUSB VPS37C MARCKS TPBG CLN5 SCARB1 CLPTM1 ACP2 NOMO1 LGALS3BP TXNDC15 FKBP9 STT3A PODXL2 COL5A1 LAMP1 DPP7 A2M ADGRE5
FOLR1 PPT1 SCARB2 PLXNB2 SSR1 GLMP SEL1L SETD3 GBA1 DSG1 COLGALT1 POFUT4 FBXO6 SLC3A2 ATP6AP1 APMAP CRTAP BSG TSPEAR TREML2 IGF2R CD276 TUBB PSAP HYOU1
HSPA13 PIGT STOM ATP1B3 CD44 FBN1 ECE1 EMC1 GNS ITGB1 EYS DNASE2 PIGS PLA2G15 PLOD1 PCYOX1 ITGAV L1CAM GAA TUBB4A CD109 P3H1 ASAH1 SERPINA1 LAMA5
LAMP2

Gene list: SIAE
sialic acid acetylesterase. This gene encodes an enzyme which removes 9-O-acetylation modifications from sialic acids. Mutations in this gene are associated with susceptibility to autoimmune disease 6. Multiple transcript variants encoding different isoforms, found either in the cytosol or in the lysosome, have been found for this gene.[provided by RefSeq, Feb 2011] (NCBI Entrez Gene Database, 54414)
Link: http://www.ncbi.nlm.nih.gov/gene/54414
